Organism: Danio rerio
Source: Gene Ontology annotations
Aspect: cellular component
Evidence codes: IBA biological aspect of ancestor; IEA electronic annotation; ISS sequence or structural similarity

Genes annotated directly (2):
- ints12 (integrator complex subunit 12): part of, ISS; IEA
- ints7 (integrator complex subunit 7): part of, ISS; IBA

Genes annotated directly: part of, ISS (5):
ints15, ints10, ints3, ints11, ints6l

GO term: INTAC complex
A protein complex containing Integrator and protein phosphatase 2A core enzyme (PP2A-AC) that stably associates with the C-terminus of RNA polymerase II and promotes premature RNA polymerase II transcription termination.
Identifier: GO:0160232
Synonyms: integrator-PP2A complex
Parent terms: is a nuclear protein-containing complex
